# iron ion transport

Organism: Caenorhabditis elegans
Source: Gene Ontology annotations
Aspect: biological process
Evidence codes: IEA electronic annotation

The directed movement of iron (Fe) ions into, out of or within a cell, or between cells, by means of some agent such as a transporter or pore.

Genes annotated directly (2):
- ftn-1 (Ferritin): involved in, IEA
- ftn-2 (Ferritin): involved in, IEA

Further genes annotated to more specific terms (14):
- atp-1 (ATP synthase subunit alpha, mitochondrial)
- C09D4.1 (putative MFS-type transporter C09D4.1)
- fpn-1.1 (Solute carrier family 40 member)
- fpn-1.2 (Solute carrier family 40 member)
- hmt-1 (Heavy metal tolerance factor 1)
- hrg-1 (Heme transporter hrg-1)
- hrg-3 (Heme Responsive Gene)
- hrg-4 (Heme transporter hrg-4)
- hrg-5 (Heme transporter hrg-5)
- hrg-6 (Heme transporter hrg-6)
- slc-25A37 (Mitoferrin)
- smf-1 (NRAMP-like transporter smf-1)
- smf-2 (NRAMP-like transporter smf-2)
- smf-3 (NRAMP-like transporter smf-3)

Identifier: GO:0006826
Synonyms: iron transport
Parent terms: is a transition metal ion transport
Child terms with annotated genes: iron import into cell (2); iron ion transmembrane transport (7); iron coordination entity transport (7)
